Organism: Homo sapiens
Source: Enrichr library Rare Diseases GeneRIF Gene Lists
Set type: genes associated with a disease
Resource: https://www.ncbi.nlm.nih.gov/gene/about-generif

Genes (97):
- KIR2DL1 (killer cell immunoglobulin like receptor, two Ig domains and long cytoplasmic tail 1)
- KIR2DS5 (killer cell immunoglobulin like receptor, two Ig domains and short cytoplasmic tail 5)
- CDC42 (cell division cycle 42)
- NFKBIZ (NFKB inhibitor zeta)
- PAK1 (p21 (RAC1) activated kinase 1)
- TRB (T cell receptor beta locus)
- NEFH (neurofilament heavy chain)
- KIR3DL3 (killer cell immunoglobulin like receptor, three Ig domains and long cytoplasmic tail 3)
- KIR2DS4 (killer cell immunoglobulin like receptor, two Ig domains and short cytoplasmic tail 4 (gene/pseudogene))
- TNFRSF18 (TNF receptor superfamily member 18)
- PAK3 (p21 (RAC1) activated kinase 3)
- HNRNPA1 (heterogeneous nuclear ribonucleoprotein A1)
- HLA-A (major histocompatibility complex, class I, A)
- ELAVL4 (ELAV like RNA binding protein 4)
- CALR (calreticulin)
- KIR2DL5A (killer cell immunoglobulin like receptor, two Ig domains and long cytoplasmic tail 5A)
- VDR (vitamin D receptor)
- IFNL3 (interferon lambda 3)
- CD274 (CD274 molecule)
- PRF1 (perforin 1)
- SEMA4D (semaphorin 4D)
- TRIM5 (tripartite motif containing 5)
- KIR2DL2 (killer cell immunoglobulin like receptor, two Ig domains and long cytoplasmic tail 2)
- TRA (T cell receptor alpha locus)
- TNFRSF1A (TNF receptor superfamily member 1A)
- PRNP (prion protein (Kanno blood group))
- GSK3B (glycogen synthase kinase 3 beta)
- KIR2DS3 (killer cell immunoglobulin like receptor, two Ig domains and short cytoplasmic tail 3)
- CCL5 (C-C motif chemokine ligand 5)
- CADM1 (cell adhesion molecule 1)
- TNFRSF4 (TNF receptor superfamily member 4)
- IL13 (interleukin 13)
- TAX1BP1 (Tax1 binding protein 1)
- CTAG1B (cancer/testis antigen 1B)
- IFNG (interferon gamma)
- KIR2DS1 (killer cell immunoglobulin like receptor, two Ig domains and short cytoplasmic tail 1)
- IRF3 (interferon regulatory factor 3)
- CXCR3 (C-X-C motif chemokine receptor 3)
- HSP90AA1 (heat shock protein 90 alpha family class A member 1)
- CD209 (CD209 molecule)
- BTD (biotinidase)
- CD40 (CD40 molecule)
- FOXP3 (forkhead box P3)
- FAS (Fas cell surface death receptor)
- SOCS1 (suppressor of cytokine signaling 1)
- CX3CR1 (C-X3-C motif chemokine receptor 1)
- NFKB1 (nuclear factor kappa B subunit 1)
- CCR6 (C-C motif chemokine receptor 6)
- IL18 (interleukin 18)
- MICB (MHC class I polypeptide-related sequence B)
- TNFRSF1B (TNF receptor superfamily member 1B)
- PTPRC (protein tyrosine phosphatase receptor type C)
- MMP9 (matrix metallopeptidase 9)
- IL6 (interleukin 6)
- TIGIT (T cell immunoreceptor with Ig and ITIM domains)
- IL10 (interleukin 10)
- KIR3DS1 (killer cell immunoglobulin like receptor, three Ig domains and short cytoplasmic tail 1)
- ALCAM (activated leukocyte cell adhesion molecule)
- HLA-DRB1 (major histocompatibility complex, class II, DR beta 1)
- HLA-B (major histocompatibility complex, class I, B)
- PTH1R (parathyroid hormone 1 receptor)
- LTA (lymphotoxin alpha)
- CD40LG (CD40 ligand)
- VEGFA (vascular endothelial growth factor A)
- PTHLH (parathyroid hormone like hormone)
- TGFB1 (transforming growth factor beta 1)
- PDCD1 (programmed cell death 1)
- IFNB1 (interferon beta 1)
- KIR3DL1 (killer cell immunoglobulin like receptor, three Ig domains and long cytoplasmic tail 1)
- HLA-DQB1 (major histocompatibility complex, class II, DQ beta 1)
- RHOD (ras homolog family member D)
- IRF4 (interferon regulatory factor 4)
- EHMT1 (euchromatic histone lysine methyltransferase 1)
- CAPN2 (calpain 2)
- HAVCR2 (hepatitis A virus cellular receptor 2)
- TNF (tumor necrosis factor)
- IL17A (interleukin 17A)
- HLA-G (major histocompatibility complex, class I, G)
- SLC2A1 (solute carrier family 2 member 1)
- KIR3DL2 (killer cell immunoglobulin like receptor, three Ig domains and long cytoplasmic tail 2)
- CDK5 (cyclin dependent kinase 5)
- IL1B (interleukin 1 beta)
- CCL1 (C-C motif chemokine ligand 1)
- IFNL4 (interferon lambda 4 (gene/pseudogene))
- KLRK1 (killer cell lectin like receptor K1)
- MICA (MHC class I polypeptide-related sequence A)
- MDK (midkine)
- KIR2DS2 (killer cell immunoglobulin like receptor, two Ig domains and short cytoplasmic tail 2)
- TP53 (tumor protein p53)
- ACAN (aggrecan)
- IL15 (interleukin 15)
- AKT1 (AKT serine/threonine kinase 1)
- KIR2DL4 (killer cell immunoglobulin like receptor, two Ig domains and long cytoplasmic tail 4)
- ITGAX (integrin subunit alpha X)
- NEFL (neurofilament light chain)
- KIR2DL3 (killer cell immunoglobulin like receptor, two Ig domains and long cytoplasmic tail 3)
- HLA-C (major histocompatibility complex, class I, C)

Set: HTLV-1 associated myelopathy/tropical spastic paraparesis
